GO term: karyogamy involved in conjugation with cellular fusion
Species: Candida tropicalis MYA-3404
Database: Gene Ontology annotations
Description: During sexual reproduction, the creation of a single nucleus from multiple nuclei as a result of fusing the lipid bilayers that surround each nuclei. This occurs after cytogamy.
Identifier: GO:0000742
Parent terms: is a karyogamy; part of conjugation with cellular fusion
Aspect: biological process
Evidence codes: IEA electronic annotation

Genes annotated directly (3):
- JEM1 (Jem1p): acts upstream of or within, IEA
- KAR3 (Kar3p): acts upstream of or within, IEA
- USO5 (Uso5p): acts upstream of or within, IEA
